Organism: Homo sapiens
Source: ChEA3 tissue library, urinary
Content: genes co-expressed with the factor in samples of this tissue

Co-expressed genes (300):
GAB1, SETD2, KIDINS220, SOS1, BMPR2, ASH1L, BRD10, NFIA, WDFY3, KAT2B, USF3, NCOA2, TMEM131, SOS2, BLTP1, PUM2, PARD3B, ZEB2, USP34, ITSN2, KANSL1L, BAZ2B, EPS15, BICRAL, DENND1B,
TBCK, AFF1, STAM2, PRDM2, MAP4K3, CNOT6L, AFTPH, PPP1R12B, SESTD1, UBR3, CLASP1, KMT2C, MAN1A2, FBXO11, KMT2E, RCOR3, CHD9, GOLGB1, ROCK2, SETBP1, MAPK10, TET2, SPATA6, CDC42BPA, ANGPTL1,
CC2D2A, MAGI1, RALGAPA1, ATAD2B, NIPBL, MAML2, RAPGEF2, CLOCK, ZNF292, EIF4E3, VPS13D, TRIM2, PIK3CA, TGFBR3, HDAC4, FAM117B, SH3D19, ANKRD17, PPP4R3B, B3GALT2, KIAA0232, HEATR5B, LPP, EPC2, HERC1,
UBR2, REV1, FCHSD2, TRIP11, MARF1, ARHGEF3, PIAS1, TJP1, MAP3K2, ARID2, PCMTD1, ATP7A, RNF150, ZNF148, ERBIN, ZNF641, MGAT4A, SYNE1, CBLB, CDC14A, PAN3, SECISBP2L, PPP1R21, INO80D, TMTC2,
MYO9A, KLHL24, LDLRAD4, BOD1L1, CD302, NR3C2, TLK1, RORA, RNPC3, ZBTB20, PCM1, MEF2A, GOLGA4, UTRN, EPM2AIP1, MBD5, RERE, MECOM, PDE4D, CCNI, ZNF704, LRBA, SCAPER, VPS54, MAML3,
ATXN7, EFCAB14, AKAP11, EBF1, ANKHD1, TNRC6B, ZNF106, AC024560.3, CHD6, SELP, TBC1D5, LRRC18, PDE3A, CARF, TAPT1, PPM1L, SATB1, GPRIN3, MAGI3, STIM2, BPTF, ZNF407, SNX13, PTPN4, SEC24B,
SOX5, MLLT10, PIK3R1, FNDC3A, NBEAL1, SLC38A11, SORBS1, PATJ, RBL2, ATG2B, TACR1, CCDC186, PBX1, RP5-1052I5.2, STON1, SMARCA2, AKAP9, DENND4A, KIAA1217, CAMK2D, SIPA1L1, KCND3, MKLN1, THRB, CRBN,
USP24, RNF38, PIKFYVE, DMXL1, ATP11B, PCF11, ABCA10, SENP7, SLIT3, CAP2P1, CCSER2, MBNL2, KAT6A, ARHGAP5, RSBN1, ATP8A1, DDR2, ZMYND11, SESN3, CRYBG3, AFF4, HECTD1, CPED1, EP300, TRAK2,
ASXL2, WNK1, SYNPO2, ARNT, TLR5, ABLIM1, VPS13C, RC3H1, RNF111, BBX, ZNF654, TOGARAM1, QTMAN, NHSL2, NFAT5, BIRC6, TACC1, UBR1, CERT1, PARP8, REST, RGL1, PLXDC2, MED13L, ZNF236,
JAK2, STAG1, TRIP12, GNAQ, COBLL1, JMJD1C, STRN, CHD2, ZFP3, GASK1A, AAK1, SPARCL1, CLK1, TMEM14EP, FRYL, RABGAP1, WDR7, ARID4A, USP53, TNS1, GAS7, TBC1D19, DNAAF9, KIF16B, CREBBP,
ZBED6, NAALADL2, GALC, GUCY1A1, RESF1, RPL7L1P10, ITPR1, MYCBP2, PTCH1, DOCK10, RFX3, GCC2, VAV3, HELZ, TTC21A, ARHGAP15, C1QTNF7, SF3B1, PDS5B, ITGA9, CCNG2, KDM3A, ENTPD1, SYNRG, PNRC1,
LYST, TTC14, RASA2, SNX1, GIGYF2, AKAP13, MON2, KAT6B, CLASP2, SGMS1, UBE2CP3, RP11-358D17.1, FNBP1L, TRIM33, IRAG1, PDZRN3, PLXNC1, RAB11FIP1P1, RAPGEF4, AKAP19, SP3, EVI5, FBXL4, P2RY13, JMY

Transcription factor: NCOA1 (nuclear receptor coactivator 1)
